mitotic chromosome condensation
Candida parapsilosis CDC317, Gene Ontology annotations

The cell cycle process in which chromatin structure is compacted prior to and during mitosis in eukaryotic cells.

Identifier: GO:0007076
Parent terms: is a chromosome condensation; is a mitotic cell cycle process; part of mitotic sister chromatid segregation
Aspect: biological process
Evidence codes: IEA electronic annotation

Genes annotated directly (3):
- TOP2 (DNA topoisomerase 2): acts upstream of or within, IEA
- CPAR2_201070 (E1 ubiquitin-activating protein): acts upstream of or within, IEA
- HTA2 (histone H2A): acts upstream of or within, IEA
